GO term: positive regulation of double-strand break repair
Species: Homo sapiens
Database: Gene Ontology annotations
Description: Any process that activates or increases the frequency, rate or extent of double-strand break repair.
Identifier: GO:2000781
Parent terms: is a positive regulation of DNA repair; is a regulation of double-strand break repair
Regulates: positively regulates double-strand break repair
Child terms with annotated genes: positive regulation of double-strand break repair via homologous recombination (45); positive regulation of double-strand break repair via nonhomologous end joining (17)
Aspect: biological process
Evidence codes: IBA biological aspect of ancestor; IDA direct assay; IEA electronic annotation; IMP mutant phenotype; ISS sequence or structural similarity; NAS non-traceable author statement

Genes annotated directly (48):
- ACTB (actin beta): involved in, NAS PMID:16932743; NAS PMID:25066234
- ACTL6A (actin like 6A): involved in, NAS PMID:16932743; NAS PMID:25066234
- ACTL6B (actin like 6B): involved in, NAS PMID:16932743; NAS PMID:25066234
- AGER (advanced glycosylation end-product specific receptor): involved in, IEA
- ARID1A (AT-rich interaction domain 1A): involved in, NAS PMID:16932743; NAS PMID:25066234
- ARID1B (AT-rich interaction domain 1B): involved in, NAS PMID:16932743
- ARID2 (AT-rich interaction domain 2): involved in, NAS PMID:25066234
- ATM (ATM serine/threonine kinase): involved in, IMP PMID:15790808
- BCL7A (BAF chromatin remodeling complex subunit BCL7A): involved in, NAS PMID:25066234
- BCL7B (BAF chromatin remodeling complex subunit BCL7B): involved in, NAS PMID:25066234
- BCL7C (BAF chromatin remodeling complex subunit BCL7C): involved in, NAS PMID:25066234
- BRD7 (bromodomain containing 7): involved in, NAS PMID:25066234
- DDX11 (DEAD/H-box helicase 11): involved in, IMP PMID:23797032
- DPF1 (double PHD fingers 1): involved in, NAS PMID:16932743
- DPF2 (double PHD fingers 2): involved in, NAS PMID:25066234
- DPF3 (double PHD fingers 3): involved in, NAS PMID:16932743
- DYRK1A (dual specificity tyrosine phosphorylation regulated kinase 1A): involved in, IDA PMID:30773093
- FMN2 (formin 2): involved in, IDA PMID:26287480
- FOXM1 (forkhead box M1): involved in, IMP PMID:17101782; IBA
- KHDC3L (KH domain containing 3 like, subcortical maternal complex member): involved in, ISS; IEA
- MGMT (O-6-methylguanine-DNA methyltransferase): involved in, IDA PMID:24147153
- MRE11 (MRE11 double strand break repair nuclease): involved in, IMP PMID:15790808
- NBN (nibrin): involved in, IMP PMID:15790808
- OOEP (oocyte expressed protein): involved in, ISS
- PBRM1 (polybromo 1): involved in, NAS PMID:25066234
- PHF10 (PHD finger protein 10): involved in, NAS PMID:16932743; NAS PMID:25066234
- RAD50 (RAD50 double strand break repair protein): involved in, IMP PMID:15790808
- SIRT1 (sirtuin 1): involved in, IDA PMID:32538779
- SIRT6 (sirtuin 6): involved in, IDA PMID:23911928; IDA PMID:31995034; IDA PMID:32538779; IEA
- SLF1 (SMC5/6 complex localization factor 1): involved in, IDA PMID:25931565; IEA
- SLF2 (SMC5/6 complex localization factor 2): involved in, IDA PMID:25931565; IBA
- SMARCA2 (SWI/SNF related BAF chromatin remodeling complex subunit ATPase 2): involved in, NAS PMID:16932743
- SMARCA4 (SWI/SNF related BAF chromatin remodeling complex subunit ATPase 4): involved in, NAS PMID:16932743; NAS PMID:25066234
- SMARCB1 (SWI/SNF related BAF chromatin remodeling complex subunit B1): involved in, NAS PMID:16932743; NAS PMID:25066234
- SMARCC1 (SWI/SNF related BAF chromatin remodeling complex subunit C1): involved in, NAS PMID:16932743; NAS PMID:25066234
- SMARCC2 (SWI/SNF related BAF chromatin remodeling complex subunit C2): involved in, NAS PMID:16932743; NAS PMID:25066234
- SMARCD1 (SWI/SNF related BAF chromatin remodeling complex subunit D1): involved in, NAS PMID:16932743; NAS PMID:25066234
- SMARCD2 (SWI/SNF related BAF chromatin remodeling complex subunit D2): involved in, NAS PMID:16932743; NAS PMID:25066234
- SMARCD3 (SWI/SNF related BAF chromatin remodeling complex subunit D3): involved in, NAS PMID:16932743
- SMARCE1 (SWI/SNF related BAF chromatin remodeling complex subunit E1): involved in, NAS PMID:16932743; NAS PMID:25066234
- SPIDR (scaffold protein involved in DNA repair): involved in, IMP PMID:23509288
- SPIRE1 (spire type actin nucleation factor 1): involved in, IMP PMID:26287480; IEA
- SPIRE2 (spire type actin nucleation factor 2): involved in, IMP PMID:26287480; IEA
- TIMELESS (timeless circadian regulator): involved in, IMP PMID:23797032
- UBE2N (ubiquitin conjugating enzyme E2 N): involved in, IDA PMID:16129784
- UBE2V2 (ubiquitin conjugating enzyme E2 V2): involved in, IDA PMID:16129784
- WRAP53 (WD repeat containing antisense to TP53): involved in, IDA PMID:27715493
- ZCWPW1 (zinc finger CW-type and PWWP domain containing 1): involved in, ISS; ISS (occurs in spermatocyte; happens during meiotic prophase I)

Complexes and other annotated entities (32):
- Neural progenitor-specific SWI/SNF ATP-dependent chromatin remodeling complex, ARID1A-SMARCA4 variant: involved in, NAS PMID:16932743
- Brain-specific SWI/SNF ATP-dependent chromatin remodeling complex, ARID1A-SMARCA4 variant: involved in, NAS PMID:16932743
- Neural progenitor-specific SWI/SNF ATP-dependent chromatin remodeling complex, ARID1B-SMARCA4 variant: involved in, NAS PMID:16932743
- Muscle cell-specific SWI/SNF ATP-dependent chromatin remodeling complex, ACTL6B-ARID1B-SMARCA4 variant: involved in, NAS PMID:16932743
- SWI/SNF ATP-dependent chromatin remodeling complex, ACTL6B-ARID1B-SMARCA2 variant: involved in, NAS PMID:16932743
- Brain-specific SWI/SNF ATP-dependent chromatin remodeling complex, ARID1B-SMARCA4 variant: involved in, NAS PMID:16932743
- Muscle cell-specific SWI/SNF ATP-dependent chromatin remodeling complex, ACTL6A-ARID1B-SMARCA2 variant: involved in, NAS PMID:16932743
- SWI/SNF ATP-dependent chromatin remodeling complex, ACTL6A-ARID1A-SMARCA4 variant: involved in, NAS PMID:16932743
- Muscle cell-specific SWI/SNF ATP-dependent chromatin remodeling complex, ACTL6A-ARID1A-SMARCA2 variant: involved in, NAS PMID:16932743
- SWI/SNF ATP-dependent chromatin remodeling complex, ACTL6B-ARID1A-SMARCA2 variant: involved in, NAS PMID:16932743
- Muscle cell-specific SWI/SNF ATP-dependent chromatin remodeling complex, ACTL6B-ARID1B-SMARCA2 variant: involved in, NAS PMID:16932743
- Muscle cell-specific SWI/SNF ATP-dependent chromatin remodeling complex, ACTL6B-ARID1A-SMARCA2 variant: involved in, NAS PMID:16932743
- Neuron-specific SWI/SNF ATP-dependent chromatin remodeling complex, ARID1B-SMARCA4 variant: involved in, NAS PMID:16932743
- SWI/SNF ATP-dependent chromatin remodeling complex, ACTL6B-ARID1B-SMARCA4 variant: involved in, NAS PMID:16932743
- UBC13-MMS2 ubiquitin-conjugating enzyme E2 complex: involved in, IDA PMID:16129784
- Muscle cell-specific SWI/SNF ATP-dependent chromatin remodeling complex, ACTL6A-ARID1B-SMARCA4 variant: involved in, NAS PMID:16932743
- Brain-specific SWI/SNF ATP-dependent chromatin remodeling complex, ARID1A-SMARCA2 variant: involved in, NAS PMID:16932743
- Muscle cell-specific SWI/SNF ATP-dependent chromatin remodeling complex, ACTL6A-ARID1A-SMARCA4 variant: involved in, NAS PMID:16932743
- Muscle cell-specific SWI/SNF ATP-dependent chromatin remodeling complex, ACTL6B-ARID1A-SMARCA4 variant: involved in, NAS PMID:16932743
- Neuron-specific SWI/SNF ATP-dependent chromatin remodeling complex, ARID1A-SMARCA2 variant: involved in, NAS PMID:16932743
- SWI/SNF ATP-dependent chromatin remodeling complex, ACTL6A-ARID1B-SMARCA4 variant: involved in, NAS PMID:16932743
- Neural progenitor-specific SWI/SNF ATP-dependent chromatin remodeling complex, ARID1B-SMARCA2 variant: involved in, NAS PMID:16932743
- Neuron-specific SWI/SNF ATP-dependent chromatin remodeling complex, ARID1A-SMARCA4 variant: involved in, NAS PMID:16932743
- Polybromo-associated SWI/SNF ATP-dependent chromatin remodeling complex, ACTL6B variant: involved in, NAS PMID:25066234
- Embryonic stem cell-specific SWI/SNF ATP-dependent chromatin remodeling complex: involved in, NAS PMID:25066234
- SWI/SNF ATP-dependent chromatin remodeling complex, ACTL6A-ARID1B-SMARCA2 variant: involved in, NAS PMID:16932743
- Polybromo-associated SWI/SNF ATP-dependent chromatin remodeling complex, ACTL6A variant: involved in, NAS PMID:25066234
- Neural progenitor-specific SWI/SNF ATP-dependent chromatin remodeling complex, ARID1A-SMARCA2 variant: involved in, NAS PMID:16932743
- SWI/SNF ATP-dependent chromatin remodeling complex, ACTL6B-ARID1A-SMARCA4 variant: involved in, NAS PMID:16932743
- Neuron-specific SWI/SNF ATP-dependent chromatin remodeling complex, ARID1B-SMARCA2 variant: involved in, NAS PMID:16932743
- SWI/SNF ATP-dependent chromatin remodeling complex, ACTL6A-ARID1A-SMARCA2 variant: involved in, NAS PMID:16932743
- Brain-specific SWI/SNF ATP-dependent chromatin remodeling complex, ARID1B-SMARCA2 variant: involved in, NAS PMID:16932743

Further genes annotated to more specific terms (52):
ACTR2, BRD8, CREBBP, CYREN, DMAP1, EP400, EPC1, EPC2, ERCC6, FANCB, FH, FUS, HDGFL2, HELQ, ING3, KAT5, KDM4D, KMT5B, KMT5C, MAD2L2, MBTD1, MEAF6, MORF4L1, MORF4L2, MRGBP,
MRNIP, PARP1, PARP3, PELI1, PIAS4, PNKP, PRKDC, PRMT1, RAD51AP1, RIF1, RNF126, RNF8, RUVBL1, RUVBL2, SETMAR, SHLD1, SHLD2, SHLD3, SKP2, SMCHD1, TOP2B, TRRAP, UCHL3, VPS72, WAS,
WDR48, YEATS4
